# PIN1 (peptidylprolyl cis/trans isomerase, NIMA-interacting 1)

Organism: Homo sapiens
Source: ChEA3 tissue library, prostate
Content: genes co-expressed with the factor in samples of this tissue

Co-expressed genes (300):
NOSIP, TSR3, SLX9, ZNF787, SSNA1, EXOSC4, RPL8, CDC34, DGCR6L, BAD, RBM42, MPG, EIF3G, BABAM1, MZT2A, MAP2K2, ADRM1, TSSC4, MRPL28, SCAND1, TMED1, DOHH, WDR18, NDUFA13, UBE2S,
NDUFA11, NT5C, AIP, GPS1, YJU2, PPP1CA, DUS3L, ENDOG, SIRT6, CARD19, CCDC85B, MICOS13, DRAP1, DNPH1, MRPS34, MYDGF, TBCB, SAC3D1, PPP4C, CHLSN, ANAPC11, TRIR, ROMO1, POLRMT, TPGS1,
STRA13, MCRIP1, YIF1A, HSPBP1, CLPP, NUBP2, MVB12A, DNLZ, NDUFAF8, LSM7, MRPL41, THAP11, NDUFS8, ADISSP, SIVA1, CD320, MZT2B, ABHD8, PUF60, TIGD5, POP7, MAF1, DDA1, ZNHIT2, TMEM160,
RALY, CTB-50L17.10, COMMD5, GTF2F1, ZMYND19, ZNF837, TP53I13, SNX17, CDC37, TIMM29, ZNF282, RNASEH2C, RPUSD1, EIPR1, DAPK3, CHMP1A, MRPL43, ABHD17A, CENPB, VKORC1, RAB35, RHOD, MRPL38, TMUB1, TIMM17B,
ZNF579, NAA38, POLR2E, R3HCC1, FBXW5, COMTD1, NDUFB7, GADD45GIP1, FBXL15, UBXN6, TIMM44, TMEM238, PHPT1, COPE, ARL6IP4, ACD, TSEN34, NUDT16L1, DYNC2I2, GIPC1, RNH1, PLEKHJ1, SNRPB, ZNF668, PSMD8,
FLYWCH2, UCK1, CTU2, ZNF768, MIF, NFKBIL1, MRPL4, LRWD1, NR1H2, PLIN3, ZNF784, UBTD1, THOP1, TUBGCP2, CIAO2B, PRKAR1B, B3GAT3, BTBD6, ZNF581, UBAC1, MSRB1, HRAS, LRFN4, MBD3, FKBP8,
IKBKG, RPS19BP1, GSS, NAT14, MRPS26, PSMB6, SPATA2L, LENG1, RFXANK, SLC25A1, KRT10, NR2F6, CD2BP2, MRPL54, IDH3B, RGS19, JOSD2, BORCS6, SPINDOC, AGPAT2, NELFB, TMEM250, GTF3C5, RIC8A, BBLN,
RUVBL2, TAF6L, KATNB1, PFN1, SLC52A2, UBXN1, RILP, CCT7, PDF, UQCR11, SNRNP25, PAXX, TSPO, PPP1R14B, SCRN2, GJD3, ZFYVE19, SDHAF1, FAM89B, COX6A1, SLC39A3, GPKOW, ZNF628, ZFPL1, LAGE3,
POLR2C, NCLN, ARMC6, REX1BD, BRMS1, DDX49, AC007325.4, SHARPIN, OTUB1, PSMA7, VPS18, GPR137, BSG, ALYREF, HACL2, ZNF524, HAUS7, SNAPC2, CCDC124, CFL1, EIF6, CCDC137, ARL16, CDIPT, COX4I1,
WDR46, ERGIC3, TACO1, CYC1, ACOT8, TRADD, PRMT1, FAM174C, MRPS24, AP2S1, FARSA, NDUFB8, DTYMK, IRF2BP1, NDUFA8, PEPD, CBR1, ARL2, CSNK1G2, C11orf68, ECI1, SLC27A4, IRAK1, RPS6KA4, RNF126,
AKIP1, URM1, GET3, ITPA, DCAF15, DCTPP1, TMEM161A, RNF5, SELENOO, MRPL10, RPL35, SIRT7, RPL18A, MIF4GD, MRPL2, SLC10A3, EDF1, GPANK1, ABHD16B, NELFE, ANTKMT, FPGS, MRPL12, C19orf53, SH3GL1,
BOLA2B, TYSND1, STK11, LMAN2, MRPL11, TECR, POLD1, TBL3, PSMD3, QTRT1, GRHPR, ENKD1, MKS1, USF2, RABAC1, PARD6A, BCL2L12, EMC9, VARS2, CLTA, DCTN3, POLR2I, PAF1, FAM50A, TOMM40
